# APC

Organism: Homo sapiens
Source: Enrichr library Enrichr Users Contributed Lists 2020
Set type: gene lists contributed by users
Resource: https://maayanlab.cloud/Enrichr

Down-regulated or lower (175):
ZYX, TRAPPC3, LY96, NPTX1, VDAC1, AMMECR1, ETV4, COL27A1, ZSWIM1, PSKH1, ATG4B, CXCL2, CLCF1, BUB1, HJURP, ZNF688, ABHD13, TMEM217B, ZNF410, COX7B, APOO, CCT7, COX6B1, CXCL3, CALY,
DPYSL3, TPM2, EXOSC4, ERCC1, AGPAT5, PODXL2, TBX15, PIGH, NDUFA13, KDM4C, COPS3, REX1BD, MRPL37, RHBDL3, TMEM222, PRPS2, HTT, TNFRSF10C, RABAC1, EMC10, EMP1, SYCE3, NANP, UQCC2, ZNF488,
NDUFAF5, UBA3, GABARAPL3, BAIAP2, NME1, COX6A1, SLC37A1, SRRD, POP5, ATP8A2, IER3, CXCL1, TNFRSF10B, NOL11, YOD1, SHISAL1, S100A13, TSPAN17, PIK3R4, JAG2, CHRNA3, C1QTNF12, WDR4, TBC1D25, TRNT1,
SCAMP5, KRT10, PHLDA2, CMTM7, BGN, ECI2, BEAN1, ZFPL1, ATP6V0B, NDUFS6, SERPINF2, TFPI2, GCG, S100A6, TNFRSF10D, SLC29A3, KLHL35, SH3BGRL3, KLHL5, GPHRB, DES, TNFRSF10A, NRF1, KATNB1, MBIP,
YY1AP1, SORCS3, SLC30A3, SNX12, DRC3, KRT81, GABARAPL1, ALG3, STK11IP, SLC9A6, QSOX1, ZNF317, BCL2L1, CAMK2B, TMEM165, HFM1, RPRM, SCN11A, PAX1, URB2, ATG7, FBXL19, TNC, STRIP2, CLUH,
LUZP1, TMEM217, PMVK, RGS8, ANXA5, DPM3, GON4L, PDE10A, CORO2B, ZCCHC10, ARMC7, CNIH3, SLC19A1, BOP1, FADD, VWA5A, GAL, NRBP1, ESM1, CD63, SAMD1, GPHRA, SELENOV, MBTPS2, COA4,
EGR3, ACP2, MIEN1, NTRK3, DUSP6, CCDC57, CDK5R1, RHOC, PTK2, FOXG1, PTPRU, PTPN2, ALG14, CD69, SNU13, FBXO36, LETM1, TRNP1, RERG, RNH1, HHIP, STRAP, TIMP1, VGF, TMEM26
